abnormal renal glomerular filtration rate
Mus musculus (genes given as human orthologs), Harmonizome dataset MPO Gene-Phenotype Associations

anomaly in the rate of the process in which plasma is filtered through the glomerular membrane, which consists of capillary endothelial cells, the basement membrane, and epithelial cells; the glomerular filtrate is the same as plasma except it has no significant amount of protein (Mammalian Phenotype Ontology, MP_0002847)

Link: http://www.informatics.jax.org/searches/Phat.cgi?id=MP:0002847
Set type: phenotype
Association: gene-phenotype associations from phenotyping studies of knockout mice
Measurement: association by various assays depending on phenotype

Genes (21):
COL4A3 CRIM1 CYBB FXYD4 HNF1A INS KCNJ1 KCNMB1 LGMN MAS1 MYO1E PARP1 PTGS1 PTGS2 PTPRO REN SERPINC1 SGK1 SLC4A5 UMOD VEGFA
